craniofacial dysmorphism, skeletal anomalies, and impaired intellectual development syndrome 1
Xenopus tropicalis, Alliance of Genome Resources disease annotations

A craniofacial dysmorphism, skeletal anomalies, and mental retardation syndrome that is characterized by cranial involvement with macrocrania at birth, brachycephaly, anomalies of middle fossa structures including hypoplasia of corpus callosum, enlargement of septum pellucidum, and dilated lateral ventricles, as well as cortical atrophy and hypodensity of the gray matter and that has material basis in homozygous mutation in the TMCO1 gene on chromosome 1q24.

Identifier: DOID:0081124
Synonyms: CFSMR1; CRANIOFACIAL DYSMORPHISM, SKELETAL ANOMALIES, AND IMPAIRED INTELLECTUAL DEVELOPMENT 1
Parent terms: is a autosomal recessive disease; is a craniofacial dysmorphism, skeletal anomalies, and mental retardation syndrome
Evidence codes: IEA electronic annotation

Associated genes (1):
- tmco1 (transmembrane and coiled-coil domains 1): implicated via orthology, IEA based on TMCO1 (Hsa)
